# OXOLAMINE

Organism: Homo sapiens
Source: Probes & Drugs

Targets (6):
- HRH3 (histamine receptor H3): biochemical pActivity 4.62
- CYP2D6 (cytochrome P450 family 2 subfamily D member 6 (gene/pseudogene)): biochemical pActivity 5.2
- CYP1A2 (cytochrome P450 family 1 subfamily A member 2): biochemical pActivity 5.3
- AMPC: biochemical pActivity 5.35
- HIF1A (hypoxia inducible factor 1 subunit alpha): biochemical pActivity 4.9
- HTR1A (5-hydroxytryptamine receptor 1A): biochemical pActivity 4.81
